Organism: Homo sapiens
Source: Harmonizome dataset GeneRIF Biological Term Annotations
Set type: biological term
Association: gene-biological term associations from literature-supported statements describing functions of genes
Measurement: association by literature curation

Genes (16):
ARF6, AURKB, BANF1, BARD1, BRCA2, ECT2, H1-5, IKBKG, KIF20A, MAU2, MOB1A, MOB1B, PLK1, RAB11FIP3, RACGAP1, RIF1

Gene list: telophase
The cell cycle phase which follows anaphase during M phase of mitosis and meiosis and during which the chromosomes arrive at the poles of the cell and the division of the cytoplasm starts. (Gene Ontology, GO_0051326)
